Gene set: Thyroid Female 40-49
Species: Homo sapiens
Database: Enrichr library GTEx Tissues V8 2023
Set type: genes expressed above or below average in a tissue or tissue sample
Resource: https://gtexportal.org/home/

Up-regulated or higher (100):
- ATP13A4 (ATPase 13A4)
- BMP8A (bone morphogenetic protein 8a)
- C16orf89 (chromosome 16 open reading frame 89)
- CLN5 (CLN5 lysosomal BMP synthase)
- COL23A1 (collagen type XXIII alpha 1 chain)
- CRYGN (crystallin gamma N)
- CYTH2 (cytohesin 2)
- DAPK2 (death associated protein kinase 2)
- DIO1 (iodothyronine deiodinase 1)
- DIO2 (iodothyronine deiodinase 2)
- DUOX2 (dual oxidase 2)
- EPOR (erythropoietin receptor)
- EXOC3L2 (exocyst complex component 3 like 2)
- FOXE1 (forkhead box E1)
- FREM2 (FRAS1 related extracellular matrix 2)
- FSCN2 (fascin actin-bundling protein 2, retinal)
- GAL3ST3 (galactose-3-O-sulfotransferase 3)
- GOLGA8M (golgin A8 family member M)
- GOLGA8Q (golgin A8 family member Q)
- GOLGA8R (golgin A8 family member R)
- GRK1 (G protein-coupled receptor kinase 1)
- HHEX (hematopoietically expressed homeobox)
- HIRA (histone cell cycle regulator)
- HOOK3 (hook microtubule tethering protein 3)
- IFT140 (intraflagellar transport 140)
- IL15 (interleukin 15)
- INPP5J (inositol polyphosphate-5-phosphatase J)
- ISM1 (isthmin 1)
- IVD (isovaleryl-CoA dehydrogenase)
- IYD (iodotyrosine deiodinase)
- KCNJ16 (potassium inwardly rectifying channel subfamily J member 16)
- KLHL14 (kelch like family member 14)
- KNSTRN (kinetochore localized astrin (SPAG5) binding protein)
- LCN12 (lipocalin 12)
- LIPG (lipase G, endothelial type)
- LPCAT2 (lysophosphatidylcholine acyltransferase 2)
- LRP2 (LDL receptor related protein 2)
- LRP8 (LDL receptor related protein 8)
- MARVELD2 (MARVEL domain containing 2)
- MCIDAS (multiciliate differentiation and DNA synthesis associated cell cycle protein)
- MGAT4C (MGAT4 family member C)
- MPPED2 (metallophosphoesterase domain containing 2)
- MROH1 (maestro heat like repeat family member 1)
- MSANTD2 (Myb/SANT DNA binding domain containing 2)
- MT1F (metallothionein 1F)
- MUC15 (mucin 15, cell surface associated)
- NKX2-1 (NK2 homeobox 1)
- NPNT (nephronectin)
- OR2A1 (olfactory receptor family 2 subfamily A member 1)
- OR2A42 (olfactory receptor family 2 subfamily A member 42)
- OR2T8 (olfactory receptor family 2 subfamily T member 8)
- PABPC1L (poly(A) binding protein cytoplasmic 1 like)
- PAX8 (paired box 8)
- PBX4 (PBX homeobox 4)
- PDE8B (phosphodiesterase 8B)
- PKHD1L1 (PKHD1 like 1)
- PLA2G6 (phospholipase A2 group VI)
- PLA2R1 (phospholipase A2 receptor 1)
- PLEKHG4B (pleckstrin homology and RhoGEF domain containing G4B)
- PLEKHH1 (pleckstrin homology, MyTH4 and FERM domain containing H1)
- PLVAP (plasmalemma vesicle associated protein)
- PPP1R13B (protein phosphatase 1 regulatory subunit 13B)
- PRKX (protein kinase cAMP-dependent X-linked catalytic subunit)
- PRTG (protogenin)
- RASSF4 (Ras association domain family member 4)
- RCBTB1 (RCC1 and BTB domain containing protein 1)
- RGL3 (ral guanine nucleotide dissociation stimulator like 3)
- S100A5 (S100 calcium binding protein A5)
- SALL1 (spalt like transcription factor 1)
- SALL4 (spalt like transcription factor 4)
- SCX (scleraxis bHLH transcription factor)
- SEMA3D (semaphorin 3D)
- SHISA2 (shisa family member 2)
- SLC12A8 (solute carrier family 12 member 8)
- SLC16A11 (solute carrier family 16 member 11)
- SLC25A29 (solute carrier family 25 member 29)
- SLC26A4 (solute carrier family 26 member 4)
- SLC26A7 (solute carrier family 26 member 7)
- SLC4A11 (solute carrier family 4 member 11)
- SLC5A8 (solute carrier family 5 member 8)
- SMAD9 (SMAD family member 9)
- SNX1 (sorting nexin 1)
- SNX22 (sorting nexin 22)
- SORD (sorbitol dehydrogenase)
- SUCNR1 (succinate receptor 1)
- TCERG1L (transcription elongation regulator 1 like)
- TG (thyroglobulin)
- TLE6 (TLE family member 6, subcortical maternal complex member)
- TMEM267 (transmembrane protein 267)
- TMEM50B (transmembrane protein 50B)
- TPMT (thiopurine S-methyltransferase)
- TPO (thyroid peroxidase)
- TSHR (thyroid stimulating hormone receptor)
- WDR72 (WD repeat domain 72)
- ZBED2 (zinc finger BED-type containing 2)
- ZNF114 (zinc finger protein 114)
- ZNF486 (zinc finger protein 486)
- ZNF737 (zinc finger protein 737)
- ZNF804B (zinc finger protein 804B)
- ZNF90 (zinc finger protein 90)
